# RNAi effector complex

Organism: Bos taurus
Source: Gene Ontology annotations
Aspect: cellular component
Evidence codes: IEA electronic annotation

Any protein complex that mediates the effects of small interfering RNAs on gene expression. Most known examples contain one or more members of the Argonaute family of proteins.

Genes annotated directly (1):
- SND1 (staphylococcal nuclease and tudor domain containing 1): part of, IEA

Further genes annotated to more specific terms (286):
MIR143, MIR450A-2, MIR219-1, MIR361, MIR382, MIR433, MIR138-2, MIR940, MIR1-2, MIR1287, MIR194B, MIR487B, MIR10174, MIR135A-2, MIR105A, MIR145, MIR103-1, MIR423, MIR223, MIR199B, DDX6, MIR10B, MIR296, MIR135B, MIR139,
MIR320A-1, MIR377, MIR323B, MIR142, MIR146B, MIR487A, MIRLET7C, MIR20B, MIR324, AGO3, MIR125A, MIR16B, MIR183, MIR27A, MIR326, MIR26C, MIR99B, MIR126, MIR132, MIR375, MIR665, MIR200A, MIR214, MIR18A, DICER1,
MIR453, MIR628, MIR218-2, MIR551A, MIR194-1, MIR200C, MIR30C, MIR107, MIR484, MIR542, MIR346, MIR671, MIR342, MIR224, MIR216B, MIR1-1, MIR129-1, MIR330, MIR98, MIR128-2, MIR197, MIR202, MIR186, MIR25, MIR33B,
MIR582, MIR30B, MIR499, MIR128-1, MIRLET7F-2, MIR148A, MIR339A, MIR100, MIR210, MIR1388, MIR153-2, MIR92A-1, MIR323, MIR744, MIR30E, MIR10A, MIR365-2, MIR181B-2, MIR30D, MIR369, MIRLET7B, MIRLET7A-1, MIR122, MIR383, MIR494,
MIR99A, MIR491, MIR19A, MIR199A-1, MIR24-1, MIR206, MIR338, MIR136, MIR184, MIR219-2, MIR154B, MIR502A-1, MIR133A-1, MIR505, MIRLET7I, MIR1249, MIR504, MIR200B, MIR141, MIR450B, MIR21, MIR124A-1, MIR138-1, MIR425, MIR3120,
MIR26A-1, MIR222, MIR454, MIR218-1, MIR1307, MIR17, MIR190A, MIR106A, MIR655, MIR23A, PRKRA, MIR190B, MIR29B-2, TARBP2, MIR29D, MIR873, MIR217, MIR1251, MIRLET7E, MIR320A-2, MIR370, LOC113633884, AGO4, MIR129-2, MIR9-1,
MIR149, MIRLET7G, MIR106B, MIR876, MIR191, MIR124A-2, MIR135A-1, MIR16A, MIR15A, MIR452, LOC132343391, MIR489, MIR23B, MIR195, MIR450A-1, MIR544A, MIR328, MIR33A, MIR215, MIR29C, MIR30A, MIR150, MIR199A-2, MIR124B, MIR101-1,
MIR134, MIR137, MIR302A, MIR152, MIR302B, MIR302C, MIR154C, MIR503, MIR365-1, MIR105B, MIR101-2, DCP2, MIR30F, MIR26B, MIR221, MIR409A, MIR7-1, MIR19B-2, MIR196A-2, MIR133B, MIR496, MIR181C, MIR212, MIR96, DHX9,
MIR424, MIR196A-1, MIR877, MIR205, MIR18B, MIRLET7F-1, MIR488, MIR7-2, MIR146A, MIR216A, MIR32, MIR204, MIR154A, MIR381, MIR302D, MIR103-2, MIR127, AGO1, MIR153-1, MIR29B-1, LIMD1, MIR24-2, MIR761, MIR27B, MIR130A,
MIR29A, MIR211, MIR497, MIR22, MIR431, MIR187, MIR1296, MIR148B, MIR502B, MIR15B, MIR125B-2, MIR331, MIR455, MIR631, MIR125B-1, MIR194-2, MIR615, MIR539, MIR486, MIR1306, MIR26A-2, MIR133C, MIR874, MIR541, LOC101905136,
MIR92A-2, MIR192, MIR19B, MIR367, MIR656, MIR93, MIR181A-1, MIR592, MIR490, MIR764, MIR20A, MIR653, MIR147, AGO2, MIRLET7A-2, MIRLET7D, MIR9-2, MIR133A-2, MIRLET7A-3, MIR335, MIR181A-2, MIR551B, MIR1185, MIR500, MIR196B,
MIR140, XPO5, MIR299, MIR155, LOC100616526, MIR29E, MIR144, TNRC6A, MIR410, MIR345, MIR448

Identifier: GO:0031332
Parent terms: is a ribonucleoprotein complex
Child terms with annotated genes: RISC complex (286)
